Organism: Homo sapiens
Source: GeneSigDB
Tissue: Lymphoma
Study organism: Human
Platform: multiple platforms
Source paper: PMID 18537973, SuppTable1a1

Genes (71):
KCNN2, PLAC8, OSBPL11, RAVER2, CCND2, ZFP82, IGLC3, TMEM231, PDLIM1, RIC3, MPP4, ZFP37, MAPK6, AC010731.4, IGF2BP1, IGKV4-1, ZNF420, GPR183, AC018502.1, OR2I1, KLRB1, PES1, XCL2, IGKC, SLA,
CCR6, SCN3A, CEP15, MUC5B, SIGMAR1, ZNF227, ATP11A, SSBP1, IL7, IGHM, ZNF256, AC024270.1, TNIP3, ITM2C, COCH, ZNF146, SVIP, ZNF577, ZNF525, ZNF354B, SYT8, CNOT1, YWHAE, FAM20B, CLEC4M,
NT5DC2, FFAR1, CARMIL1, IGHV3-73, ARRDC3, ZNF583, PRDX2, MRPS16, TAF5L, CHML, FGFRL1, GZMB, ZNF93, CKAP4, KMT5A, ZNF559, HBA2, ELOA3P, XBP1, CDK9, HLA-C

Signature: Lymphoma_Miyazaki08_121genes
Table SI. (A) Signature genes overexpressed in CD21? DLBCLs.
